Organism: Mus musculus
Source: miEAA, miRBase Seed family mature

microRNAs (1):
- mmu-miR-7219-5p

microRNA set: GUGUUAG
